# regulation of mitotic nuclear division

Organism: Aspergillus nidulans FGSC A4
Source: Gene Ontology annotations
Aspect: biological process
Evidence codes: IEA electronic annotation

Any process that modulates the frequency, rate or extent of mitosis.

Genes annotated directly (1):
- ANIA_05717 (nuclear import receptor PSE1): involved in, IEA

Further genes annotated to more specific terms (21):
- ANIA_00696 (coiled-coil domain-containing protein MAD1)
- ANIA_00808 (Set1-mediated histone H3-K4 methylation subunit Swd1)
- ANIA_01545 (protein phosphatase 2A regulatory subunit CDC55)
- ANIA_02439 (protein sldB)
- ANIA_02511 (spindle checkpoint protein MAD2)
- ANIA_02927 (serine/threonine/tyrosine protein kinase MPS1)
- ANIA_03927 (inositol phosphosphingolipid phospholipase)
- ANIA_03946 (protein kinase sldA)
- ANIA_04085 (protein phosphatase 2A structural subunit TPD3)
- ANIA_04735 (putative anaphase-promoting complex subunit Apc5)
- ANIA_05495 (putative ubiquitin conjugating enzyme (UbcK))
- ANIA_05815 (aurora family serine/threonine-protein kinase)
- ANIA_08002 (anaphase promoting complex subunit CDC16)
- ANIA_08013 (anaphase promoting complex subunit CDC23)
- ANIA_09435 (uncharacterized protein)
- ANIA_10088 (putative protein phosphatase PP1 regulatory subunit Sds22)
- ANIA_10394 (anaphase promoting complex subunit 11)
- bimG
- nimA
- nimT (tyrosine protein phosphatase nimT)
- skpA (SCF ubiquitin ligase subunit skpA)

Identifier: GO:0007088
Synonyms: regulation of mitosis
Parent terms: is a regulation of mitotic cell cycle; is a regulation of cell cycle process; is a regulation of nuclear division
Regulates: regulates mitotic nuclear division
Child terms with annotated genes: negative regulation of mitotic nuclear division (10); positive regulation of mitotic nuclear division (9); regulation of mitotic cell cycle spindle assembly checkpoint (4)
